# endothelial cell differentiation

Organism: Sus scrofa
Source: Gene Ontology annotations
Aspect: biological process
Evidence codes: IBA biological aspect of ancestor; IEA electronic annotation

The process in which a mesodermal, bone marrow or neural crest cell acquires specialized features of an endothelial cell, a thin flattened cell. A layer of such cells lines the inside surfaces of body cavities, blood vessels, and lymph vessels, making up the endothelium.

Genes annotated directly (1):
- KDR (kinase insert domain receptor): involved in, IBA

Genes annotated directly: involved in, IEA (4):
- FBN1 (fibrillin 1)
- FSTL1 (follistatin like 1)
- KDM6B (lysine demethylase 6B)
- MESP1 (mesoderm posterior bHLH transcription factor 1)

Further genes annotated to more specific terms (30):
- AMOTL2 (angiomotin like 2)
- CDH5 (cadherin 5)
- COL18A1 (collagen type XVIII alpha 1 chain)
- CUL3 (cullin 3)
- DLL1 (delta like canonical Notch ligand 1)
- DSP (desmoplakin)
- EZR (ezrin)
- F11R (F11 receptor)
- F2RL1 (F2R like trypsin receptor 1)
- HEY2 (hes related family bHLH transcription factor with YRPW motif 2)
- HPSE (heparanase)
- ICAM1 (intercellular adhesion molecule 1)
- KCTD10 (potassium channel tetramerization domain containing 10)
- MET (MET proto-oncogene, receptor tyrosine kinase)
- NOTCH1 (notch receptor 1)
- NR2F2 (nuclear receptor subfamily 2 group F member 2)
- PDE2A (phosphodiesterase 2A)
- PECAM1 (platelet and endothelial cell adhesion molecule 1)
- PPP1R16B (protein phosphatase 1 regulatory subunit 16B)
- PROX1 (prospero homeobox 1)
- PROX2 (prospero homeobox 2)
- RAP1A (RAP1A, member of RAS oncogene family)
- RAP2C (RAP2C, member of RAS oncogene family)
- RAPGEF2 (Rap guanine nucleotide exchange factor 2)
- RAPGEF3 (Rap guanine nucleotide exchange factor 3)
- ROBO4 (roundabout guidance receptor 4)
- SMAD4 (SMAD family member 4)
- SOX18 (SRY-box transcription factor 18)
- TJP1 (tight junction protein 1)
- TJP3 (tight junction protein 3)

Identifier: GO:0045446
Parent terms: is a epithelial cell differentiation; part of endothelium development
Child terms with annotated genes: endothelial cell development (23); cardiac endothelial cell differentiation (2); lymphatic endothelial cell differentiation (3); blood vessel endothelial cell differentiation (3); endothelial cell fate commitment (3)
